Organism: Homo sapiens
Source: CellMarker 2.0
Tissue: Liver
Condition: Liver Cancer

Marker genes (2):
- CHD1L (chromodomain helicase DNA binding protein 1 like): experiment (PMID 30718500)
- ZAR1 (zygote arrest 1): experiment (PMID 32828887)

Cell type: Cancer cell, Liver, Liver Cancer
Cell Ontology: CL:0001064
Papers: CHD1L contributes to cisplatin resistance by upregulating the ABCB1-NF-κB axis in human non-small-cell lung cancer. Cell death & disease 2019 (PMID 30718500) | The ZAR1 protein in cancer; from epigenetic silencing to functional characterisation and epigenetic therapy of tumour suppressors. Biochimica et biophysica acta. Reviews on cancer 2020 (PMID 32828887)
